Gene set: WP_BARDET_BIEDL_SYNDROME
Species: Homo sapiens
Database: MSigDB 2026.2.Hs, WikiPathways
Description: Bardet Biedl syndrome
Exact source: WP5234

Members (88):
TRIM32, NEK8, GPR161, IFT54, MAK, IFT81, WDR19, BBIP1, CILK1, IFT52, SDCCAG8, GLI2, OCRL, ZIC2, INPP5E, BBS5, CNGB1, LZTFL1, MKS1, SUFU, IFT74, IFT38, GLI3, TTC21B, IFT140,
EVC, PKD1, CNGA1, EFHC1, PKD2, IFT43, LCA5, MKKS, CEP104, IQCB1, BBS12, TMEM216, PTCH1, DYNC2I1, FLCN, CEP290, IFT80, BBS9, CFAP410, BBS4, CEP164, FUZ, RAB23, CFAP418, EVC2,
USP9X, EFHC2, BBS10, DYNC2LI1, DYNC2I2, IFT57, CEP41, NPHP3, IFT172, BBS1, KIF7, CRX, ARL3, PKHD1, DYNLT2B, ARL6, PDE6D, NEK1, BBS7, PKD1L1, TMEM107, WDPCP, IFT27, BBS2, SCAPER,
IFT122, BMAL1, SMO, PCARE, SCLT1, INVS, RP2, DYNC2H1, WDR35, DCDC2, TTC8, ARL13B, TMEM67
